Organism: Mus musculus
Source: miEAA, miRTarBase mature

microRNAs (12):
- mmu-miR-3089-5p
- mmu-miR-3068-5p
- mmu-miR-3077-3p
- mmu-miR-149-5p
- mmu-miR-5114
- mmu-let-7b-5p
- mmu-miR-5133
- mmu-miR-546
- mmu-miR-3106-5p
- mmu-miR-24-3p
- mmu-miR-3475-3p
- mmu-miR-15a-5p

microRNA set: Ikbkg
